Organism: Sus scrofa
Source: Gene Ontology annotations
Aspect: biological process
Evidence codes: IBA biological aspect of ancestor; IEA electronic annotation

Genes annotated directly (5):
- HSPD1 (heat shock protein family D (Hsp60) member 1): involved in, IBA
- CHCHD4 (coiled-coil-helix-coiled-coil-helix domain containing 4): involved in, IEA; IBA
- CCS (copper chaperone for superoxide dismutase): involved in, IEA
- A0A5G2RBR6: involved in, IEA; IBA
- A0A8W4F648: involved in, IEA; IBA

Further genes annotated to more specific terms (1):
- AIFM1 (apoptosis inducing factor mitochondria associated 1)

GO term: protein import into mitochondrial intermembrane space
The import of proteins from the cytosol across the outer mitochondrial membrane into the intermembrane space.
Identifier: GO:0045041
Synonyms: mitochondrial intermembrane space protein import; protein import into mitochondrial IMS; protein transport into mitochondrial IMS; protein transport into mitochondrial intermembrane space
Parent terms: is a mitochondrial protein import pathway
Child terms with annotated genes: protein import into the intermembrane space via the disulfide relay system (1)
